# PMC3470785-NIHMS377161-supplement-3.pdf-564-ZNF278 PATZ1

Organism: Homo sapiens
Source: Enrichr library Rummagene transcription factors
Set type: gene sets mined from supplementary tables of open-access papers
Resource: https://rummagene.com/

Genes (47):
- ACTB (actin beta)
- ACTG2 (actin gamma 2, smooth muscle)
- AGTPBP1 (ATP/GTP binding carboxypeptidase 1)
- ARF6 (ARF GTPase 6)
- ATP13A4 (ATPase 13A4)
- CDC6 (cell division cycle 6)
- DAPK2 (death associated protein kinase 2)
- GABRP (gamma-aminobutyric acid type A receptor subunit pi)
- GGT1 (gamma-glutamyltransferase 1)
- GGT2P (gamma-glutamyltransferase 2, pseudogene)
- GGT3P (gamma-glutamyltransferase 3 pseudogene)
- GGTLC1 (gamma-glutamyltransferase light chain 1)
- GGTLC2 (gamma-glutamyltransferase light chain 2)
- GGTLC3 (gamma-glutamyltransferase light chain family member 3)
- GLB1 (galactosidase beta 1)
- GOPC (golgi associated PDZ and coiled-coil motif containing)
- LENEP (lens epithelial protein)
- LHX5 (LIM homeobox 5)
- LRATD2 (LRAT domain containing 2)
- LYNX1 (Ly6/neurotoxin 1)
- LYNX1-SLURP2 (LYNX1-SLURP2 readthrough)
- NPB (neuropeptide B)
- PBX4 (PBX homeobox 4)
- PCSK1 (proprotein convertase subtilisin/kexin type 1)
- PDXK (pyridoxal kinase)
- PHKB (phosphorylase kinase regulatory subunit beta)
- PIK3CD (phosphatidylinositol-4,5-bisphosphate 3-kinase catalytic subunit delta)
- PSMC3 (proteasome 26S subunit, ATPase 3)
- RNF113A (ring finger protein 113A)
- RPP38 (ribonuclease P/MRP subunit p38)
- SREBF1 (sterol regulatory element binding transcription factor 1)
- STK35 (serine/threonine kinase 35)
- SULT1C2 (sulfotransferase family 1C member 2)
- SVIL (supervillin)
- TASOR (transcription activation suppressor)
- TIAL1 (TIA1 cytotoxic granule associated RNA binding protein like 1)
- TIMM10 (translocase of inner mitochondrial membrane 10)
- TLK2 (tousled like kinase 2)
- TTC33 (tetratricopeptide repeat domain 33)
- UGT2B10 (UDP glucuronosyltransferase family 2 member B10)
- UGT2B11 (UDP glucuronosyltransferase family 2 member B11)
- UGT2B15 (UDP glucuronosyltransferase family 2 member B15)
- UGT2B17 (UDP glucuronosyltransferase family 2 member B17)
- UGT2B28 (UDP glucuronosyltransferase family 2 member B28)
- UGT2B4 (UDP glucuronosyltransferase family 2 member B4)
- UGT2B7 (UDP glucuronosyltransferase family 2 member B7)
- UTP25 (UTP25 small subunit processome component)

Study: PMC3470785
